# Plasma B cells, Immune_plus

Organism: Homo sapiens
Source: ScType database
Tissue: Immune_plus

Expressed markers (21):
HLA-DQA1, SEC11C, PAX5, FKBP11, CD38, MS4A1, IGLL5, CD27, PTPRC, HLA-DQB1, PRDX4, VPREB3, SDC1, CD79A, SSR4, IgD, CD79B, DERL3, TCL1A, JCHAIN, CD24

Markers expected to be absent (1):
- MS4A1 (membrane spanning 4-domains A1)
